abnormal urine urea nitrogen level
Mus musculus, Mouse Genome Informatics, Mammalian Phenotype annotations of single-gene genotypes

any change in the amount of nitrogen in the form of urea in the urine

Identifier: MP:0011465
Parent terms: is a abnormal urine homeostasis
Child terms with annotated genes: increased urine urea nitrogen level (3); decreased urine urea nitrogen level (8)

Genes whose perturbation gives this phenotype (2):
- Slc12a1 (solute carrier family 12, member 1): Slc12a1<urehr3>/Slc12a1<urehr3> PMID:20219826
- Umod (uromodulin): Umod<Urehd1>/Umod<+> PMID:23748428

Further genes annotated to more specific terms (11):
Akr1b1 Adcy6 Slc38a3 Sctr Slc14a1 Jak1 Slc5a2 Stub1 Cltrn Slc14a2 Slc25a23
